# positive regulation of cytotoxic T cell differentiation

Organism: Macaca mulatta
Source: Gene Ontology annotations
Aspect: biological process
Evidence codes: IBA biological aspect of ancestor; IEA electronic annotation

Any process that activates or increases the frequency, rate or extent of cytotoxic T cell differentiation.

Genes annotated directly (2):
- SART1 (spliceosome associated factor 1, recruiter of U4/U6.U5 tri-snRNP): involved in, IEA
- TNFSF9 (TNF superfamily member 9): involved in, IBA

Identifier: GO:0045585
Synonyms: positive regulation of cytotoxic T lymphocyte differentiation; positive regulation of cytotoxic T-cell differentiation; positive regulation of cytotoxic T-lymphocyte differentiation; up regulation of cytotoxic T cell differentiation; up-regulation of cytotoxic T cell differentiation; upregulation of cytotoxic T cell differentiation
Parent terms: is a positive regulation of T cell differentiation; is a regulation of cytotoxic T cell differentiation
Regulates: positively regulates cytotoxic T cell differentiation
